colony appearance: normal (part 1 of 4)
Candida albicans SC5314, Candida Genome Database phenotype annotations

The appearance of colonies of cells growing on a solid substrate.

Child terms with annotated genes: colony appearance: normal (sodium) (1)

Genes whose perturbation gives this phenotype (506):
- CAALFM_C110540CA: null, homozygous diploid, systematic mutation set, solid Spider medium, Morphology (M) score represents relative sizes of central and peripheral regions of colony PMID:20543849
- LIP8: null, homozygous diploid, systematic mutation set, solid Spider medium, Morphology (M) score represents relative sizes of central and peripheral regions of colony PMID:20543849
- CAALFM_C302030WA: null, homozygous diploid, systematic mutation set, solid Spider medium, Morphology (M) score represents relative sizes of central and peripheral regions of colony PMID:20543849
- SPS20: null, homozygous diploid, systematic mutation set, solid Spider medium, Morphology (M) score represents relative sizes of central and peripheral regions of colony PMID:20543849
- CAALFM_C204750WA: null, homozygous diploid, systematic mutation set, solid Spider medium, Morphology (M) score represents relative sizes of central and peripheral regions of colony PMID:20543849
- NAG1 (Nag1p): null, homozygous diploid, systematic mutation set, solid Spider medium, Morphology (M) score represents relative sizes of central and peripheral regions of colony PMID:20543849
- CAALFM_C112530CA: null, homozygous diploid, systematic mutation set, solid Spider medium, Morphology (M) score represents relative sizes of central and peripheral regions of colony PMID:20543849
- CAALFM_C209620WA: null, homozygous diploid, systematic mutation set, solid Spider medium, Morphology (M) score represents relative sizes of central and peripheral regions of colony PMID:20543849
- TVP18: null, homozygous diploid, systematic mutation set, solid Spider medium, Morphology (M) score represents relative sizes of central and peripheral regions of colony PMID:20543849
- HYR1 (Hyr1p): null, homozygous diploid, systematic mutation set, solid Spider medium, Morphology (M) score represents relative sizes of central and peripheral regions of colony PMID:20543849
- CAALFM_C503710CA: null, homozygous diploid, systematic mutation set, solid Spider medium, Morphology (M) score represents relative sizes of central and peripheral regions of colony PMID:20543849
- PGA45: null, homozygous diploid, systematic mutation set, solid Spider medium, Morphology (M) score represents relative sizes of central and peripheral regions of colony PMID:20543849
- SFU1: null, homozygous diploid, systematic mutation set, solid Spider medium, Morphology (M) score represents relative sizes of central and peripheral regions of colony PMID:20543849
- OCH1: null, homozygous diploid, systematic mutation set, solid Spider medium, Morphology (M) score represents relative sizes of central and peripheral regions of colony PMID:20543849
- CAALFM_C101490WA: null, homozygous diploid, systematic mutation set, solid Spider medium, Morphology (M) score represents relative sizes of central and peripheral regions of colony PMID:20543849
- HYR3: null, homozygous diploid, systematic mutation set, solid Spider medium, Morphology (M) score represents relative sizes of central and peripheral regions of colony PMID:20543849
- YPS7: null, homozygous diploid, systematic mutation set, solid Spider medium, Morphology (M) score represents relative sizes of central and peripheral regions of colony PMID:20543849
- CMK2: null, homozygous diploid, systematic mutation set, solid Spider medium, Morphology (M) score represents relative sizes of central and peripheral regions of colony PMID:20543849
- RBR3: null, homozygous diploid, systematic mutation set, solid Spider medium, Morphology (M) score represents relative sizes of central and peripheral regions of colony PMID:20543849
- ARR3: null, homozygous diploid, systematic mutation set, solid Spider medium, Morphology (M) score represents relative sizes of central and peripheral regions of colony PMID:20543849
- CAALFM_C401460CA: null, homozygous diploid, systematic mutation set, solid Spider medium, Morphology (M) score represents relative sizes of central and peripheral regions of colony PMID:20543849
- MUC1: null, homozygous diploid, systematic mutation set, solid Spider medium, Morphology (M) score represents relative sizes of central and peripheral regions of colony PMID:20543849
- CAALFM_C102720WA: null, homozygous diploid, systematic mutation set, solid Spider medium, Morphology (M) score represents relative sizes of central and peripheral regions of colony PMID:20543849
- CAALFM_CR05750WA: null, homozygous diploid, systematic mutation set, solid Spider medium, Morphology (M) score represents relative sizes of central and peripheral regions of colony PMID:20543849
- MNT4 (Mnt4p): null, homozygous diploid, systematic mutation set, solid Spider medium, Morphology (M) score represents relative sizes of central and peripheral regions of colony PMID:20543849
- SAP10 (aspartyl protease SAP10): null, homozygous diploid, systematic mutation set, solid Spider medium, Morphology (M) score represents relative sizes of central and peripheral regions of colony PMID:20543849
- CAALFM_C210720CA: null, homozygous diploid, systematic mutation set, solid Spider medium, Morphology (M) score represents relative sizes of central and peripheral regions of colony PMID:20543849
- CAALFM_C300640WA: null, homozygous diploid, systematic mutation set, solid Spider medium, Morphology (M) score represents relative sizes of central and peripheral regions of colony PMID:20543849
- EXG2: null, homozygous diploid, systematic mutation set, solid Spider medium, Morphology (M) score represents relative sizes of central and peripheral regions of colony PMID:20543849
- RHO3: null, homozygous diploid, systematic mutation set, solid Spider medium, Morphology (M) score represents relative sizes of central and peripheral regions of colony PMID:20543849
- TOS1: null, homozygous diploid, systematic mutation set, solid Spider medium, Morphology (M) score represents relative sizes of central and peripheral regions of colony PMID:20543849
- ZNC1: null, homozygous diploid, systematic mutation set, solid Spider medium, Morphology (M) score represents relative sizes of central and peripheral regions of colony PMID:20543849
- HGT8: null, homozygous diploid, systematic mutation set, solid Spider medium, Morphology (M) score represents relative sizes of central and peripheral regions of colony PMID:20543849
- CAALFM_C104780CA: null, homozygous diploid, systematic mutation set, solid Spider medium, Morphology (M) score represents relative sizes of central and peripheral regions of colony PMID:20543849
- CAALFM_C500810CA: null, homozygous diploid, systematic mutation set, solid Spider medium, Morphology (M) score represents relative sizes of central and peripheral regions of colony PMID:20543849
- CAALFM_CR09350CA (uncharacterized protein): null, homozygous diploid, systematic mutation set, solid Spider medium, Morphology (M) score represents relative sizes of central and peripheral regions of colony PMID:20543849
- CAALFM_CR04730WA: null, homozygous diploid, systematic mutation set, solid Spider medium, Morphology (M) score represents relative sizes of central and peripheral regions of colony PMID:20543849
- CAALFM_C703150WA: null, homozygous diploid, systematic mutation set, solid Spider medium, Morphology (M) score represents relative sizes of central and peripheral regions of colony PMID:20543849
- CAALFM_CR00370WA: null, homozygous diploid, systematic mutation set, solid Spider medium, Morphology (M) score represents relative sizes of central and peripheral regions of colony PMID:20543849
- TIP120 (Tip120p): null, homozygous diploid, systematic mutation set, solid Spider medium, Morphology (M) score represents relative sizes of central and peripheral regions of colony PMID:20543849
- ZCF26: null, homozygous diploid, systematic mutation set, solid Spider medium, Morphology (M) score represents relative sizes of central and peripheral regions of colony PMID:20543849
- CAALFM_CR02780WA: null, homozygous diploid, systematic mutation set, solid Spider medium, Morphology (M) score represents relative sizes of central and peripheral regions of colony PMID:20543849
- FGR2: null, homozygous diploid, systematic mutation set, solid Spider medium, Morphology (M) score represents relative sizes of central and peripheral regions of colony PMID:20543849
- MKC1: null, homozygous diploid, systematic mutation set, solid Spider medium, Morphology (M) score represents relative sizes of central and peripheral regions of colony PMID:20543849
- SOD6: null, homozygous diploid, systematic mutation set, solid Spider medium, Morphology (M) score represents relative sizes of central and peripheral regions of colony PMID:20543849
- CNT (Cntp): null, homozygous diploid, systematic mutation set, solid Spider medium, Morphology (M) score represents relative sizes of central and peripheral regions of colony PMID:20543849
- RCE1: null, homozygous diploid, systematic mutation set, solid Spider medium, Morphology (M) score represents relative sizes of central and peripheral regions of colony PMID:20543849
- SWI4: null, homozygous diploid, systematic mutation set, solid Spider medium, Morphology (M) score represents relative sizes of central and peripheral regions of colony PMID:20543849
- RTG3: null, homozygous diploid, systematic mutation set, solid Spider medium, Morphology (M) score represents relative sizes of central and peripheral regions of colony PMID:20543849
- ZCF30: null, homozygous diploid, systematic mutation set, solid Spider medium, Morphology (M) score represents relative sizes of central and peripheral regions of colony PMID:20543849
- CAALFM_C210630WA (uncharacterized protein): null, homozygous diploid, systematic mutation set, solid Spider medium, Morphology (M) score represents relative sizes of central and peripheral regions of colony PMID:20543849
- IFF6: null, homozygous diploid, systematic mutation set, solid Spider medium, Morphology (M) score represents relative sizes of central and peripheral regions of colony PMID:20543849
- C2_04410W_A: null, homozygous diploid, systematic mutation set, solid Spider medium, Morphology (M) score represents relative sizes of central and peripheral regions of colony PMID:20543849
- CAALFM_C601460CA: null, homozygous diploid, systematic mutation set, solid Spider medium, Morphology (M) score represents relative sizes of central and peripheral regions of colony PMID:20543849
- DUN1: null, homozygous diploid, systematic mutation set, solid Spider medium, Morphology (M) score represents relative sizes of central and peripheral regions of colony PMID:20543849
- CAALFM_C203140CA: null, homozygous diploid, systematic mutation set, solid Spider medium, Morphology (M) score represents relative sizes of central and peripheral regions of colony PMID:20543849
- CAALFM_C114200WA: null, homozygous diploid, systematic mutation set, solid Spider medium, Morphology (M) score represents relative sizes of central and peripheral regions of colony PMID:20543849
- CAALFM_CR09330CA: null, homozygous diploid, systematic mutation set, solid Spider medium, Morphology (M) score represents relative sizes of central and peripheral regions of colony PMID:20543849
- CRL1: null, homozygous diploid, systematic mutation set, solid Spider medium, Morphology (M) score represents relative sizes of central and peripheral regions of colony PMID:20543849
- CAALFM_C601870CA: null, homozygous diploid, systematic mutation set, solid Spider medium, Morphology (M) score represents relative sizes of central and peripheral regions of colony PMID:20543849
- CAALFM_C208920WA: null, homozygous diploid, systematic mutation set, solid Spider medium, Morphology (M) score represents relative sizes of central and peripheral regions of colony PMID:20543849
- PKH1: null, homozygous diploid, systematic mutation set, solid Spider medium, Morphology (M) score represents relative sizes of central and peripheral regions of colony PMID:20543849
- CAALFM_C603600CA (uncharacterized protein): null, homozygous diploid, systematic mutation set, solid Spider medium, Morphology (M) score represents relative sizes of central and peripheral regions of colony PMID:20543849
- ULP2: null, homozygous diploid, systematic mutation set, solid Spider medium, Morphology (M) score represents relative sizes of central and peripheral regions of colony PMID:20543849
- MAD2: null, homozygous diploid, systematic mutation set, solid Spider medium, Morphology (M) score represents relative sizes of central and peripheral regions of colony PMID:20543849
- CAALFM_C404800WA: null, homozygous diploid, systematic mutation set, solid Spider medium, Morphology (M) score represents relative sizes of central and peripheral regions of colony PMID:20543849
- MTLA1: null, homozygous diploid, systematic mutation set, solid Spider medium, Morphology (M) score represents relative sizes of central and peripheral regions of colony PMID:20543849
- CAALFM_CR09830WA: null, homozygous diploid, systematic mutation set, solid Spider medium, Morphology (M) score represents relative sizes of central and peripheral regions of colony PMID:20543849
- FAR1: null, homozygous diploid, systematic mutation set, solid Spider medium, Morphology (M) score represents relative sizes of central and peripheral regions of colony PMID:20543849
- CAALFM_CR04390CA: null, homozygous diploid, systematic mutation set, solid Spider medium, Morphology (M) score represents relative sizes of central and peripheral regions of colony PMID:20543849
- CAALFM_C400580WA: null, homozygous diploid, systematic mutation set, solid Spider medium, Morphology (M) score represents relative sizes of central and peripheral regions of colony PMID:20543849
- LIP3: null, homozygous diploid, systematic mutation set, solid Spider medium, Morphology (M) score represents relative sizes of central and peripheral regions of colony PMID:20543849
- CAALFM_C104930CA: null, homozygous diploid, systematic mutation set, solid Spider medium, Morphology (M) score represents relative sizes of central and peripheral regions of colony PMID:20543849
- HCM1: null, homozygous diploid, classical genetics PMID:12455696
- CAG1: null, homozygous diploid, systematic mutation set, solid Spider medium, Morphology (M) score represents relative sizes of central and peripheral regions of colony PMID:20543849
- DAG7: null, homozygous diploid, systematic mutation set, solid Spider medium, Morphology (M) score represents relative sizes of central and peripheral regions of colony PMID:20543849
- CPH1: null, homozygous diploid, systematic mutation set, solid Spider medium, Morphology (M) score represents relative sizes of central and peripheral regions of colony PMID:20543849
- CAALFM_C202920WA (uncharacterized protein): null, homozygous diploid, systematic mutation set, solid Spider medium, Morphology (M) score represents relative sizes of central and peripheral regions of colony PMID:20543849
- IFD6: null, homozygous diploid, systematic mutation set, solid Spider medium, Morphology (M) score represents relative sizes of central and peripheral regions of colony PMID:20543849
- CAALFM_C303380WA: null, homozygous diploid, systematic mutation set, solid Spider medium, Morphology (M) score represents relative sizes of central and peripheral regions of colony PMID:20543849
- GDE1: null, homozygous diploid, systematic mutation set, solid Spider medium, Morphology (M) score represents relative sizes of central and peripheral regions of colony PMID:20543849
- CAALFM_C304420WA (putative E3 ubiquitin-protein ligase): null, homozygous diploid, systematic mutation set, solid Spider medium, Morphology (M) score represents relative sizes of central and peripheral regions of colony PMID:20543849
- SAP5: null, homozygous diploid, systematic mutation set, solid Spider medium, Morphology (M) score represents relative sizes of central and peripheral regions of colony PMID:20543849
- CAALFM_C207240CA: null, homozygous diploid, systematic mutation set, solid Spider medium, Morphology (M) score represents relative sizes of central and peripheral regions of colony PMID:20543849
- HPD1: null, homozygous diploid, systematic mutation set, solid Spider medium, Morphology (M) score represents relative sizes of central and peripheral regions of colony PMID:20543849
- SAP7: null, homozygous diploid, systematic mutation set, solid Spider medium, Morphology (M) score represents relative sizes of central and peripheral regions of colony PMID:20543849
- CAALFM_CR03780CA: null, homozygous diploid, systematic mutation set, solid Spider medium, Morphology (M) score represents relative sizes of central and peripheral regions of colony PMID:20543849
- CAALFM_C500840WA: null, homozygous diploid, systematic mutation set, solid Spider medium, Morphology (M) score represents relative sizes of central and peripheral regions of colony PMID:20543849
- CAALFM_CR09140CA: null, homozygous diploid, systematic mutation set, solid Spider medium, Morphology (M) score represents relative sizes of central and peripheral regions of colony PMID:20543849
- PCL5: null, homozygous diploid, systematic mutation set, solid Spider medium, Morphology (M) score represents relative sizes of central and peripheral regions of colony PMID:20543849
- CAALFM_C304310CA: null, homozygous diploid, systematic mutation set, solid Spider medium, Morphology (M) score represents relative sizes of central and peripheral regions of colony PMID:20543849
- CEK2: null, homozygous diploid, systematic mutation set, solid Spider medium, Morphology (M) score represents relative sizes of central and peripheral regions of colony PMID:20543849
- CAALFM_CR01280CA: null, homozygous diploid, systematic mutation set, solid Spider medium, Morphology (M) score represents relative sizes of central and peripheral regions of colony PMID:20543849
- ZCF1: null, homozygous diploid, systematic mutation set, solid Spider medium, Morphology (M) score represents relative sizes of central and peripheral regions of colony PMID:20543849
- CAALFM_C504120CA: null, homozygous diploid, systematic mutation set, solid Spider medium, Morphology (M) score represents relative sizes of central and peripheral regions of colony PMID:20543849
- FET31: null, homozygous diploid, systematic mutation set, solid Spider medium, Morphology (M) score represents relative sizes of central and peripheral regions of colony PMID:20543849
- SCW4: null, homozygous diploid, systematic mutation set, solid Spider medium, Morphology (M) score represents relative sizes of central and peripheral regions of colony PMID:20543849
- CRH12: null, homozygous diploid, systematic mutation set, solid Spider medium, Morphology (M) score represents relative sizes of central and peripheral regions of colony PMID:20543849
- CAALFM_C701510WA: null, homozygous diploid, systematic mutation set, solid Spider medium, Morphology (M) score represents relative sizes of central and peripheral regions of colony PMID:20543849
- CAALFM_C405400CA: null, homozygous diploid, systematic mutation set, solid Spider medium, Morphology (M) score represents relative sizes of central and peripheral regions of colony PMID:20543849
- CAALFM_CR00710CA: null, homozygous diploid, systematic mutation set, solid Spider medium, Morphology (M) score represents relative sizes of central and peripheral regions of colony PMID:20543849
- YOX1: null, homozygous diploid, systematic mutation set, solid Spider medium, Morphology (M) score represents relative sizes of central and peripheral regions of colony PMID:20543849
- KTR4: null, homozygous diploid, systematic mutation set, solid Spider medium, Morphology (M) score represents relative sizes of central and peripheral regions of colony PMID:20543849
- CAALFM_CR05540CA: null, homozygous diploid, systematic mutation set, solid Spider medium, Morphology (M) score represents relative sizes of central and peripheral regions of colony PMID:20543849
- CST20: null, homozygous diploid, systematic mutation set, solid Spider medium, Morphology (M) score represents relative sizes of central and peripheral regions of colony PMID:20543849
- HGT12: null, homozygous diploid, systematic mutation set, solid Spider medium, Morphology (M) score represents relative sizes of central and peripheral regions of colony PMID:20543849
- ECM4: null, homozygous diploid, systematic mutation set, solid Spider medium, Morphology (M) score represents relative sizes of central and peripheral regions of colony PMID:20543849
- TRY5: null, homozygous diploid, systematic mutation set, solid Spider medium, Morphology (M) score represents relative sizes of central and peripheral regions of colony PMID:20543849
- PGA10: null, homozygous diploid, systematic mutation set, solid Spider medium, Morphology (M) score represents relative sizes of central and peripheral regions of colony PMID:20543849
- AXL1: null, homozygous diploid, systematic mutation set, solid Spider medium, Morphology (M) score represents relative sizes of central and peripheral regions of colony PMID:20543849
- CDG1: null, homozygous diploid, systematic mutation set, solid Spider medium, Morphology (M) score represents relative sizes of central and peripheral regions of colony PMID:20543849
- CAALFM_C109240CA: null, homozygous diploid, systematic mutation set, solid Spider medium, Morphology (M) score represents relative sizes of central and peripheral regions of colony PMID:20543849
- CAALFM_C112170CA: null, homozygous diploid, systematic mutation set, solid Spider medium, Morphology (M) score represents relative sizes of central and peripheral regions of colony PMID:20543849
- TRP2: null, homozygous diploid, systematic mutation set, solid Spider medium, Morphology (M) score represents relative sizes of central and peripheral regions of colony PMID:20543849
- PGA6: null, homozygous diploid, systematic mutation set, solid Spider medium, Morphology (M) score represents relative sizes of central and peripheral regions of colony PMID:20543849
- CAALFM_C407010CA: null, homozygous diploid, systematic mutation set, solid Spider medium, Morphology (M) score represents relative sizes of central and peripheral regions of colony PMID:20543849
- CAALFM_C600980CA: null, homozygous diploid, systematic mutation set, solid Spider medium, Morphology (M) score represents relative sizes of central and peripheral regions of colony PMID:20543849
- CSA2 (Csa2p): null, homozygous diploid, systematic mutation set, solid Spider medium, Morphology (M) score represents relative sizes of central and peripheral regions of colony PMID:20543849
- CAALFM_C108800WA: null, homozygous diploid, systematic mutation set, solid Spider medium, Morphology (M) score represents relative sizes of central and peripheral regions of colony PMID:20543849
- CAALFM_C208650WA (uncharacterized protein): null, homozygous diploid, systematic mutation set, solid Spider medium, Morphology (M) score represents relative sizes of central and peripheral regions of colony PMID:20543849
- CTA4: null, homozygous diploid, systematic mutation set, solid Spider medium, Morphology (M) score represents relative sizes of central and peripheral regions of colony PMID:20543849
- CAALFM_C406640CA: null, homozygous diploid, systematic mutation set, solid Spider medium, Morphology (M) score represents relative sizes of central and peripheral regions of colony PMID:20543849
- BEM3: null, homozygous diploid, systematic mutation set, solid Spider medium, Morphology (M) score represents relative sizes of central and peripheral regions of colony PMID:20543849
- ZCF15: null, homozygous diploid, systematic mutation set, solid Spider medium, Morphology (M) score represents relative sizes of central and peripheral regions of colony PMID:20543849
- CAALFM_C602290CA: null, homozygous diploid, systematic mutation set, solid Spider medium, Morphology (M) score represents relative sizes of central and peripheral regions of colony PMID:20543849
- HMA1: null, homozygous diploid, systematic mutation set, solid Spider medium, Morphology (M) score represents relative sizes of central and peripheral regions of colony PMID:20543849
- PRY1: null, homozygous diploid, systematic mutation set, solid Spider medium, Morphology (M) score represents relative sizes of central and peripheral regions of colony PMID:20543849
